positive regulation of polynucleotide adenylyltransferase activity
Xenopus laevis, Gene Ontology annotations

Any process that activates or increases the frequency, rate or extent of polynucleotide adenylyltransferase activity.

Identifier: GO:1904247
Synonyms: positive regulation of adenosine triphosphate:ribonucleic acid adenylyltransferase activity; positive regulation of AMP polynucleotidylexotransferase activity; positive regulation of ATP-polynucleotide adenylyltransferase activity; positive regulation of ATP:polynucleotide adenylyltransferase activity; positive regulation of ATP:polynucleotidylexotransferase activity; positive regulation of NTP polymerase activity
Parent terms: is a positive regulation of catalytic activity; is a regulation of transferase activity
Aspect: biological process
Evidence codes: ISS sequence or structural similarity

Genes annotated directly (2):
- pabpn1.L (poly(A) binding protein, nuclear 1 L homeolog): acts upstream of or within, ISS
- pabpn1.S (poly(A) binding protein, nuclear 1 S homeolog): acts upstream of or within, ISS
